Organism: Homo sapiens
Source: ChEA3 tissue library, endocrine glands
Content: genes co-expressed with the factor in samples of this tissue

Co-expressed genes (300):
CIDEB, CATSPERT, ASB4, CRIPTO, PNMA3, TUBB4A, FDPSP1, ADGRL3, PTPRH, MYBPC3, CDH10, HEPH, TAFA4, MSTN, RP11-793I11.1, BTBD3, RP11-566K19.5, RP11-325L12.3, PABPC5, MAP3K15, LRRN3, RP1-309K20.6, NPTX1, PLAGL1, AMT,
RP11-42D20.1, CD83, CDH20, FBN2, PEG3, RP1-101G11.2, CLK2P1, HSPE1P5, MEGF10, GPX7, ARSF, RP5-1106E3.1, RPSAP8, AC091633.2, DPP10, RHOXF1P1, LA16C-60G3.8, FGF20, NRK, HMGN2P40, DPPA2, ZNF502, TSPYL4, BRD7P1, RP11-696L21.2,
IDH1, RP11-386I14.3, EEF1B2P4, UBA52P7, NDUFA5P2, AC055876.1, NR5A1, RP11-173E2.1, CT55, HSPD1P7, AC073465.3, TM6SF2, ADAMTS7P1, PTPN7, AP000343.1, RP11-404K5.2, RP1-127B20.4, GALC, BTF3P11, AP000436.4, EIF3KP2, RP11-745I13.1, SPINK6, HMGB1P41, MRRFP1,
OR13C8, RP11-429A20.2, RPL23AP83, SOAT1, HIGD1AP18, RP11-438P9.1, RP11-266E8.2, NPM1P12, DNM3, RP11-708L7.7, OR7E23P, PPM1E, CCT7P2, U82695.5, AL008723.1, TEX36, EXTL2, RPL37P10, NPM1P22, RP11-316E14.2, AC009237.5, GNPATP, GSTA4, HSPA8P3, AC079809.2,
RP11-572M11.2, RP11-578F21.10, IDI1, HMGB1P9, RP1-288M22.1, HAUS1P1, FAM32BP, AC016700.4, GAPDHP20, RP11-829H16.5, RP11-524L6.2, GS1-531I17.3, AC096582.9, RNF5P1, PCBP2P3, RP11-325E14.5, RPL12P32, TRIM51, RP11-357G3.1, RP11-692C23.1, RP11-526I8.2, RP11-46P12.1, NPRL2, MC2R, ALDH1A2,
RPL7AP73, TRIM45, PRSS35, PAPSS2, RP11-118D22.3, ZNF725P, RP11-613M5.1, RP11-874G11.1, SMIM17, HMGCR, HMGB3P6, VCAM1, RP11-22C11.1, RPL23AP69, RP1-159M24.1, RPL31P15, FBXL7, RP11-114H24.4, RP11-615J4.4, RP11-666O2.4, SLC35D1, CLRN1, PTGDR2, PTP4A1P6, FOXN1,
RP11-192C21.1, RP4-800G7.1, HMGN5, SIRT4, PDCL3P6, AC008427.2, LYVE1, RPL7P56, RFPL1, CRIPTO3, YWHAZP4, RPL7AP38, RPL7AP6, RP11-2C24.5, ERHP1, AC104304.4, PPIAP15, HSPD1, RPS27P14, RP11-1259L22.2, ADRA2A, SUB1P1, RPSAP45, LL0XNC01-16G2.1, TMEM26,
CTD-2384B9.1, RP11-178C3.1, CYP2C8, RP11-676M6.1, PHB1P3, RPL6P7, KRT8P31, VDAC1P1, ALPK3, PLA2G1B, RPL9P3, RP11-12M9.3, LDHBP2, RP11-244F12.1, ZNHIT2, G6PC2, CYP2D8P, MSMO1, FDX1, RP11-472I20.6, GPX6, PON2, AC068134.10, RPS3AP29, RP11-325P15.2,
BBS2, METTL9, ITIH3, HNRNPA1P55, NIT1, XXBAC-B33L19.15, LYPLA2P1, RP11-134K13.2, ATP5F1AP3, NOSTRIN, SIMC1, MIP, SNRPCP3, SERP2, MOB4, HNRNPCP2, ZNF346, YIPF7, CTD-2574D22.6, HSP90AB6P, CBX3P1, TRIM51JP, CYP11A1, ARL4AP2, ASB13,
LL0XNC01-221F2.2, URAHP, ASTL, HSPE1P4, RP4-583P15.14, BCS1L, PRDX3, ETFDH, DLC1, HIGD1AP12, DECR1, NDUFB4P2, RPL9P30, NT5DC4, JAGN1, RPL12P42, RPL23AP52, HMGCS1, HCG9P5, PPT2, HSD17B11, POR, RP11-360O19.5, CCM2L, CORT,
KLHL13, ZNF117, PPIAP25, EPB41L1, SULT2A1, MBL2, TMEM97, SPESP1, TMEM177, RP11-386G11.11, PGAM1P4, RDX, PRKAR2B, TMPRSS11B, RP11-524O24.2, TMEM63C, RP11-643G16.4, MCCC1, SUDS3P1, TGFBR3, RP11-549L6.2, RPS26P47, DLK1, UBE2FP3, AKAP7,
RP11-281J9.1, PIWIL4, GK, GRPEL1, ZNF587P1, ARL6IP1P2, CROCC2, GNRHR, GRAMD1B, GAPDHP73, PLPP7, IL11RA, TMEM120A, MOV10, HSPE1P7, RPS2P6, AC006014.8, FGF12, RPL23AP78, MTRES1, ETFRF1, PRR22, KLK14, ZNF521, ST13P4

Transcription factor: ZNF711 (ZFX family zinc finger ZNF711)
